Disease: renal hypomagnesemia 4
Species: Homo sapiens
Database: Rat Genome Database disease ontology annotations
Description: A hypomagnesemia characterized by isolated hypomagnesemia due to renal loss with normal serum calcium levels and urinary calcium excretion that has material basis in homozygous mutation in the EGF gene on chromosome 4q25.
Identifier: DOID:0060882
Synonyms: EGF-RELATED CONDITION; HOMG4; normocalciuric renal hypomagnesemia
Parent terms: is a primary hypomagnesemia; is a renal tubular transport disease
Evidence codes: EXP inferred from experiment; IAGP association of genotype and phenotype

Genes annotated directly (1):
- EGF (epidermal growth factor): EXP from CTD; IAGP from ClinVar; IAGP from OMIM; 3 more
